Organism: Homo sapiens
Source: GenCC gene-disease validity submissions

Genes (1):
- GNE (glucosamine (UDP-N-acetyl)-2-epimerase/N-acetylmannosamine kinase): definitive (autosomal recessive, ClinGen) PMID:29941673 PMID:30171045; strong (autosomal recessive, PanelApp Australia) PMID:10356312 PMID:11326336

Disease: thrombocytopenia 12 with or without myopathy
Identifier: MONDO:0958325
